Organism: Homo sapiens
Source: ChEA3 tissue library, cervix
Content: genes co-expressed with the factor in samples of this tissue

Co-expressed genes (300):
ZFP91, RBM27, ZNF443, KIF5B, THAP12, YES1, TRUB1, CAMSAP2, NUDT21, FAM199X, RWDD4, DIMT1, ALKBH8, NCBP2, URI1, LIN9, FBXO28, C10orf88, UHMK1, SSX2IP, MTERF3, RAD54B, PPAT, SCYL2, TOMM70,
SLC25A46, PLAA, BIVM-ERCC5, MARCHF5, C4orf46, DEK, CFAP97, SEC24B, CDV3, CARNMT1, CSNK1G3, DESI2, DUS4L, RRAS2, ZBTB41, USP14, TCEA1, SMIM13, TWF1, DDIAS, MTFR1, PAPOLA, USP1, KIF2A, NUP50,
PDS5A, ZHX1, SMARCAD1, MIB1, CRLS1, SET, FKTN, ARL5A, ZNF112, PPP4R3A, ARPP19, DEPDC1, POLR3G, NCKAP1, FBXO45, KLHL23, VPS54, OTUD6B, NAA50, SMAD5, TOPORS, ZWILCH, UBE2G1, PRKCI, GSK3B,
POT1, UTP18, CDC7, IMPACT, FXR1, CSDE1, NAE1, ZBTB33, METAP1, PPP1CC, PRELID3B, SPIRE1, G3BP1, FEM1B, ZNF189, EPB41L4B, TMX2P1, PRPF40A, ZFYVE9, EXOC5, PLK4, LRRC1, SDAD1, LGALSL, PGBD1,
CIP2A, SMC3, ZBTB6, PRIMPOL, CUL2, ABHD10, FAR1, SRPK1, HNRNPK, ASAH2, WDR43, PSMD12, GLMN, PLS1, MZT1, CTNNAL1, CEP170P1, STRN, CAAP1, NPM1, KLHL12, VGLL3, TSEN15, FBXO11, RAD21,
ZW10, PHF6, NANP, VN1R83P, PDIK1L, POLR3F, MBLAC2, ANKIB1, MGME1, BBX, CACUL1, RABEP1, TRAPPC6B, CMPK1, AKIRIN1, SHLD2P3, ZFP69, SPIN1, PRKAB2, ZNF770, USP12, G3BP2, ZNF148, LIN54, JRKL,
CCNJ, EFCAB7, RFC3, WWP1, ABITRAM, LRRC40, CD2AP, LRRC58, POLR2B, CBX3, SPAST, TBL1XR1, MSANTD4, CSE1L, GNAI1, BBS10, KAT14, XPO4, UBE2K, BBS7, KPNA3, EEF1AKMT2, HDAC2, CENPU, SLBP,
ADSS2, CENPQ, RYK, HMGN1, PPP4R3B, GOLGA5, ENOPH1, ZNF700, SUPT16H, RALGPS2, ARL6, GABPA, MANEA, RDH14, CCNY, GRSF1, SP3, CRYBG3, WAC, HNRNPR, ZBTB24, CDC37L1, HMGB1P31, GDI2, NUF2,
CBFB, COPB1, ZNF132, LPGAT1, NUCKS1, RBBP8, SYNCRIP, ZNF92, METAP2, ECT2, BBS12, MRPL19, MTNAP1, PRKAA1, TGDS, ANKRD50, BIVM, USO1, GPSM2, ABCE1, ASAH2B, AP1AR, FAM20B, UCHL5, BMI1,
RHOT1, FOXJ3, NEDD1, RHEBP2, SLC35G1, RFXAP, OPA1, EPS15, PSIP1, GUF1, SERTAD4, C18orf54, DNAJC25, CUL3, CTAGE15, RPRD1A, ENAH, NCAPG, HAUS6, RLIG1, CCDC43, BORA, PTPN11, GNG12, PI4K2B,
SOCS4, MAN1A2, EEF1A1P6, PCNP, TMTC3, ACTR2, ZMYND11, DCAF17, PAQR3, DDX50, UAP1, TMEM237, WWC2, TTK, ZNF184, USP25, HS2ST1, AL109923.1, ARMC1, BPNT2, PHACTR2, UBA2, NEIL3, OLA1, GLO1,
SMARCA5, BCLAF1, MTREX, UTP15, ARHGAP5, SLC30A9, MINDY3, CENPH, GPD2, UBA5, NAA30, SUCO, RPE, MMGT1, GNPDA2, SBDS, TM9SF3, GCFC2, CHAC2, AP3S1, KIF13A, SLK, SMAD4, SCRN3, MELK

Transcription factor: ZNF146 (zinc finger protein 146)
